Compound: TRAMADOL
Species: Homo sapiens
Database: Probes & Drugs

Targets (25):
- SLC22A1 (solute carrier family 22 member 1): cellular pActivity 4.28
- SCN2A (sodium voltage-gated channel alpha subunit 2): inhibitor
- SLC6A4 (solute carrier family 6 member 4): inhibitor; biochemical pActivity 5.7; cellular pActivity 6.56
- CHRM3 (cholinergic receptor muscarinic 3): antagonist
- ADRA2C (adrenoceptor alpha 2C): inducer
- GRIN2D (glutamate ionotropic receptor NMDA type subunit 2D): inhibitor
- OPRD1 (opioid receptor delta 1): agonist; biochemical pActivity 8.03; cellular pActivity 8.03
- GRIN2B (glutamate ionotropic receptor NMDA type subunit 2B): inhibitor
- CHRNA7 (cholinergic receptor nicotinic alpha 7 subunit): antagonist
- GRIN3B (glutamate ionotropic receptor NMDA type subunit 3B): inhibitor
- TRPV1 (transient receptor potential cation channel subfamily V member 1): agonist
- HTR2C (5-hydroxytryptamine receptor 2C): antagonist
- GRIN3A (glutamate ionotropic receptor NMDA type subunit 3A): inhibitor
- ADRA2B (adrenoceptor alpha 2B): inducer
- OPRM1 (opioid receptor mu 1): agonist; biochemical pActivity 5.8; cellular pActivity 5.84; drug target
- SLC6A2 (solute carrier family 6 member 2): inhibitor; biochemical pActivity 5.76
- TACR1 (tachykinin receptor 1): inhibitor
- CHRM2 (cholinergic receptor muscarinic 2): biochemical pActivity 5.83
- CHRM1 (cholinergic receptor muscarinic 1): antagonist; biochemical pActivity 4.96
- GRIN2A (glutamate ionotropic receptor NMDA type subunit 2A): inhibitor
- OPRK1 (opioid receptor kappa 1): agonist; biochemical pActivity 7.85; cellular pActivity 7.85
- GRIN2C (glutamate ionotropic receptor NMDA type subunit 2C): inhibitor
- GRIN1 (glutamate ionotropic receptor NMDA type subunit 1): inhibitor
- ADORA1 (adenosine A1 receptor): agonist
- ADRA2A (adrenoceptor alpha 2A): inducer
